Organism: Homo sapiens
Source: Human Phenotype Ontology gene annotations
Further genes annotated only to more specific terms: 2724

Genes with this phenotype in their diseases (45):
- AASS (aminoadipate-semialdehyde synthase): Saccharopinuria (ORPHA:3124, frequent)
- ABCC6 (ATP binding cassette subfamily C member 6): arterial calcification, generalized, of infancy, 1 (OMIM:208000)
- AR (androgen receptor): androgen insensitivity syndrome (OMIM:300068)
- BCKDHA (branched chain keto acid dehydrogenase E1 subunit alpha): maple syrup urine disease type 1A (OMIM:248600)
- COL1A1 (collagen type I alpha 1 chain): osteogenesis imperfecta type 1 (OMIM:166200)
- COL2A1 (collagen type II alpha 1 chain): spondyloepiphyseal dysplasia with metatarsal shortening (OMIM:609162)
- CTNS (cystinosin, lysosomal cystine transporter): juvenile nephropathic cystinosis (OMIM:219900)
- CYP11B1 (cytochrome P450 family 11 subfamily B member 1): Congenital adrenal hyperplasia due to 11-beta-hydroxylase deficiency (ORPHA:90795, very frequent)
- CYP21A2 (cytochrome P450 family 21 subfamily A member 2): classic congenital adrenal hyperplasia due to 21-hydroxylase deficiency (OMIM:201910)
- DIS3L2 (DIS3 like 3'-5' exoribonuclease 2): Perlman syndrome (OMIM:267000)
- ELANE (elastase, neutrophil expressed): severe congenital neutropenia 1 (OMIM:202700)
- ENPP1 (ectonucleotide pyrophosphatase/phosphodiesterase 1): arterial calcification, generalized, of infancy, 1 (OMIM:208000)
- FGFR2: Apert syndrome (OMIM:101200)
- GNAS (GNAS complex locus): McCune-Albright syndrome (ORPHA:562, frequent)
- GNS (glucosamine (N-acetyl)-6-sulfatase): mucopolysaccharidosis type 3D (OMIM:252940)
- HGD (homogentisate 1,2-dioxygenase): alkaptonuria (OMIM:203500)
- HGSNAT (heparan-alpha-glucosaminide N-acetyltransferase): mucopolysaccharidosis type 3C (OMIM:252930)
- KCNH1 (potassium voltage-gated channel subfamily H member 1): Zimmermann-Laband syndrome 1 (OMIM:135500)
- KCNJ2 (potassium inwardly rectifying channel subfamily J member 2): Andersen-Tawil syndrome (OMIM:170390)
- LRP5 (LDL receptor related protein 5): autosomal dominant osteosclerosis, Worth type (OMIM:144750)
- MGP (matrix Gla protein): Keutel syndrome (OMIM:245150)
- MT-CO1 (mitochondrially encoded cytochrome c oxidase I): MELAS syndrome (OMIM:540000)
- MT-CO2 (mitochondrially encoded cytochrome c oxidase II): MELAS syndrome (OMIM:540000)
- MT-CO3 (mitochondrially encoded cytochrome c oxidase III): MELAS syndrome (OMIM:540000)
- MT-CYB (mitochondrially encoded cytochrome b): MELAS syndrome (OMIM:540000)
- MT-ND1 (mitochondrially encoded NADH dehydrogenase 1): MELAS syndrome (OMIM:540000)
- MT-ND5 (mitochondrially encoded NADH dehydrogenase 5): MELAS syndrome (OMIM:540000)
- MT-ND6 (mitochondrially encoded NADH dehydrogenase 6): MELAS syndrome (OMIM:540000)
- MT-TC (mitochondrially encoded tRNA cysteine): MELAS syndrome (OMIM:540000)
- MT-TF (mitochondrially encoded tRNA phenylalanine): MELAS syndrome (OMIM:540000)
- MT-TH (mitochondrially encoded tRNA histidine): MELAS syndrome (OMIM:540000)
- MT-TK (mitochondrially encoded tRNA lysine): MELAS syndrome (OMIM:540000)
- MT-TL1 (mitochondrially encoded tRNA leucine 1 (UUA/G)): MELAS syndrome (OMIM:540000)
- MT-TL2 (mitochondrially encoded tRNA leucine 2 (CUN)): MELAS syndrome (OMIM:540000)
- MT-TQ (mitochondrially encoded tRNA glutamine): MELAS syndrome (OMIM:540000)
- MT-TS1 (mitochondrially encoded tRNA serine 1 (UCN)): MELAS syndrome (OMIM:540000)
- MT-TS2 (mitochondrially encoded tRNA serine 2 (AGU/C)): MELAS syndrome (OMIM:540000)
- MT-TV (mitochondrially encoded tRNA valine): MELAS syndrome (OMIM:540000)
- MT-TW (mitochondrially encoded tRNA tryptophan): MELAS syndrome (OMIM:540000)
- PDE11A (phosphodiesterase 11A): Carney complex (ORPHA:1359, occasional)
- PIGL (phosphatidylinositol glycan anchor biosynthesis class L): CHIME syndrome (OMIM:280000)
- PRKAR1A (protein kinase cAMP-dependent type I regulatory subunit alpha): Carney complex (ORPHA:1359, occasional)
- PSMB8 (proteasome 20S subunit beta 8): proteasome-associated autoinflammatory syndrome 1 (OMIM:256040)
- SGSH (N-sulfoglucosamine sulfohydrolase): mucopolysaccharidosis type 3A (OMIM:252900)
- SLC26A3 (solute carrier family 26 member 3): congenital secretory chloride diarrhea 1 (OMIM:214700)

Genes in whose patients this phenotype was looked for and not seen (4):
- GNE : sialuria (OMIM:269921, 0/3)
- ITPR2 (inositol 1,4,5-trisphosphate receptor type 2): isolated anhidrosis with normal sweat glands (OMIM:106190, 0/5)
- RSPO4 (R-spondin 4): nonsyndromic congenital nail disorder 4 (OMIM:206800, 0/4)
- TBCE : encephalopathy, progressive, with amyotrophy and optic atrophy (OMIM:617207, 0/6)

Phenotype: Growth abnormality
Identifier: HP:0001507
Synonyms: Abnormal growth; Growth issue
Parent terms: is a Phenotypic abnormality
Child terms with annotated genes: Abnormality of body height (1593); Growth delay (1985); Abnormality of body weight (1927); Heterotaxy (31); Acral overgrowth (7); Decreased body fat percentage (1); Asymmetric growth (80)
